alditol:NADP+ 1-oxidoreductase activity
Homo sapiens, Harmonizome dataset GO Molecular Function Annotations 2023

Catalysis of the reaction: an alditol + NADP+ = an aldose + NADPH + H+. (Gene Ontology, GO_0004032)

Link: http://amigo.geneontology.org/amigo/term/GO:0004032
Set type: molecular function
Association: gene-molecular function associations from curated gene annotations
Measurement: association by literature curation

Genes (11):
AKR1A1, AKR1B1, AKR1B10, AKR1B15, AKR1C1, AKR1C2, AKR1C3, AKR1C4, AKR1D1, AKR1E2, AKR7A2
